Organism: Homo sapiens
Source: DGIdb

Targets (6):
- AR (androgen receptor): DTC
- CHRNA1 (cholinergic receptor nicotinic alpha 1 subunit): inhibitor; ChEMBL
- CHRNB1 (cholinergic receptor nicotinic beta 1 subunit): inhibitor; ChEMBL
- CHRND (cholinergic receptor nicotinic delta subunit): inhibitor; ChEMBL
- CHRNE (cholinergic receptor nicotinic epsilon subunit): inhibitor; ChEMBL
- CHRNG (cholinergic receptor nicotinic gamma subunit): inhibitor; ChEMBL

Compound: ROCURONIUM BROMIDE
